mitotic spindle organization (GO:0007052)
Caenorhabditis elegans, WormEnrichr library Coexpression Predicted GO Biological Process 2018

Set type: genes predicted for the term from their co-expression with genes already linked to it

Genes (79):
- mes-4 (Histone-lysine N-methyltransferase mes-4)
- dna-2 (DNA replication ATP-dependent helicase/nuclease DNA2)
- sun-1 (Sun domain-containing protein 1)
- let-99 (Protein let-99)
- orc-1 (Origin recognition complex subunit 1)
- icp-1 (Inner centromere protein ARK-binding domain-containing protein)
- rpn-9 (26S proteasome non-ATPase regulatory subunit 13)
- K12D12.5 (RNase H domain-containing protein)
- mcm-4 (DNA replication licensing factor mcm-4)
- cdk-1 (Cyclin-dependent kinase 1)
- him-17 (High Incidence of Males (increased X chromosome loss))
- drp-1 (Dynamin-1-like protein drp-1)
- snpc-1.2 (SNAPc (Small Nuclear RNA Activating Complex) homolog)
- msh-2 (DNA mismatch repair proteins mutS family domain-containing protein)
- zen-4 (Kinesin-like protein)
- nos-1 (Nanos-type domain-containing protein)
- gld-3 (Defective in germ line development protein 3)
- klp-19 (Kinesin-like protein klp-19)
- plk-1 (Serine/threonine-protein kinase plk-1)
- pig-1 (Maternal embryonic leucine zipper kinase)
- nop-1 (Pseudocleavage protein nop-1)
- mex-5 (Zinc finger protein mex-5)
- ubq-1 (Ubiquitin-related)
- hcp-2 (HoloCentric chromosome binding Protein)
- rad-51 (DNA repair protein RAD51 homolog)
- zwl-1 (Protein zwilch homolog)
- exo-3 (DNA-(apurinic or apyrimidinic site) endonuclease;exodeoxyribonuclease III)
- hcp-4 (HoloCentric chromosome binding Protein)
- cdc-25.1 (M-phase inducer phosphatase cdc-25.1)
- imb-2 (Importin N-terminal domain-containing protein)
- fsn-1 (F-box/SPRY domain-containing protein 1)
- hira-1 (Protein HIRA;Protein HIRA-like C-terminal domain-containing protein)
- mcm-7 (DNA replication licensing factor MCM7)
- spd-2 (Spindle-defective protein 2)
- mex-1 (C3H1-type domain-containing protein)
- ntl-2.2 (NOT2/NOT3/NOT5 C-terminal domain-containing protein)
- ced-3 (Cell death protein 3 subunit p17)
- nasp-2 (Tetratricopeptide SHNi-TPR domain-containing protein)
- wee-1.3 (Membrane-associated tyrosine- and threonine-specific cdc2-inhibitory kinase wee-1.3)
- zif-1 (Zinc finger-interacting factor 1)
- puf-5 (Pumilio domain-containing protein 5)
- gla-3 (C3H1-type domain-containing protein)
- rga-3 (Rho-GAP domain-containing protein)
- scc-1 (Sister chromatid cohesion protein 1)
- isw-1 (Chromatin-remodeling complex ATPase chain isw-1)
- czw-1 (Centromere/kinetochore protein zw10 homolog)
- pgap-1 (GPI inositol-deacylase)
- zyg-12 (Zygote defective protein 12)
- dscc-1 (Sister chromatid cohesion protein DCC1)
- ani-1 (Anillin-like protein 1)
- sep-1 (Separin homolog sep-1)
- ifet-1 (Translational repressor ifet-1)
- mcm-10 (Protein MCM10 homolog)
- tim-1 (Protein timeless homolog)
- npp-10 (Nuclear pore complex protein Nup98)
- gpd-1 (Glyceraldehyde-3-phosphate dehydrogenase 1)
- cyk-4 (Rac GTPase-activating protein 1)
- F56D2.2 (RBR-type E3 ubiquitin transferase)
- meg-4 (J domain-containing protein)
- msh-6 (DNA mismatch repair protein)
- ari-1.4 (Ariadne domain-containing protein;RBR-type E3 ubiquitin transferase)
- rcor-1 (REST corepressor rcor-1)
- hsr-9 (Protein hsr-9)
- ect-2 (Protein ECT2)
- cpb-3 (Cytoplasmic polyadenylation element-binding protein 3)
- rnr-1 (Ribonucleoside-diphosphate reductase large subunit)
- ima-2 (Importin subunit alpha-2)
- ergo-1 (Piwi domain-containing protein;Piwi-like protein ergo-1)
- pold-1 (DNA polymerase delta catalytic subunit)
- lex-1 (Tat-binding homolog 7)
- mre-11 (Double-strand break repair protein mre-11)
- hcp-1 (HoloCentric chromosome binding Protein)
- ulp-2 (Ubiquitin-like protease 2;Ubiquitin-like protease family profile domain-containing protein)
- mut-7 (Exonuclease mut-7)
- pole-1 (DNA polymerase epsilon catalytic subunit)
- pash-1 (DRBM domain-containing protein)
- act-2 (Actin-2)
- glp-1 (glp-1/Notch intracellular domain)
- usip-1 (U6 snRNA-specific terminal uridylyltransferase)
